Transcription factor: RARG (retinoic acid receptor gamma) (part 1 of 2)
Species: Homo sapiens
Database: TFLink, small- and large-scale evidence

Targets (4120):
COQ4, NBPF12, ALS2CL, SERPINB9, UNC13D, ZDHHC11B, NHP2, THBS4, INO80D, ZDHHC4, LAMTOR5, ENTPD6, ABAT, TMEM52, RMND5A, DGLUCY, ZBTB40, SQSTM1, LIN7B, NEU1, TSSK3, LBHD1, TMBIM4, SUCO, ATP11A,
CSRP2, ABCC11, CTCF, SOCS1, CACNB2, LSM8, N4BP2L1, ZBTB39, SLC46A2, THPO, MYOT, ATG4D, SLC25A10, HERC1, RO60, DGKZ, NRDC, ABHD10, PHLDA1, CTSA, GNB4, GREB1L, NRSN2, ADRA1B, DUSP7,
IFT88, ZFP91, SH3YL1, PFKFB2, LYPLA1, ERP44, MAT2A, NUS1, TPPP, PPARA, DRG1, CUL9, ELMOD3, UBE2E3, ARL3, CBX3, DNAH5, TEX2, NAGPA, SH3BP5L, ARIH2, RAMAC, KDELR2, SETD3, BABAM2,
REEP4, NIN, GSK3B, ZNF473, GADD45GIP1, MACROH2A1, KCNK5, ESRP1, NUDT14, SPRYD3, FBXO38, AURKA, RBM17, BRAT1, PJA2, NIPSNAP2, NEDD4L, ZBTB4, HSPA1B, ADCY9, RTN4RL1, CAMTA2, SNRPG, BORCS5, YAF2,
SNAI3, NTMT1, GPRC5A, MAN2A1, ST8SIA6, PNPLA2, KYAT1, HK1, ZFPM1, RAE1, IQCH, FKBP15, AGBL3, PHF14, APOM, CDC42EP3, LYPLAL1, ANKRD52, GFER, ICAM1, KDM3B, ATP13A4, OTUD7B, SFI1, RAB43,
ARFGEF2, CACUL1, CIRBP, TFDP2, PARD3, MTHFS, TSEN34, NDUFV2, RASGEF1A, WDR7, ILDR2, POLD2, PNPLA1, RANBP2, LAMB4, NSD1, LRRC8E, KPNA7, FNDC3B, FADS3, CDC34, ADCK1, CTSD, FANCI, ASS1,
SPATA6, RIOK3, C8orf33, LARP4, MKKS, DCUN1D1, IGSF3, BTBD3, INTS2, NUP42, FREM2, CSRP1, SDHA, NCOA2, INTS5, CHMP3, CCDC174, NFKB1, TPRKB, LPXN, SNX31, PSMD4, TCTA, SCIN, HUS1,
PGAP2, INPP5K, NCAPD2, RHBDF2, FHDC1, SAMD13, FAM8A1, PEDS1, SCG5, SRP19, CCDC28B, RTF2, IQCN, TSNARE1, ANKRD17, ZNF217, RPN1, RNF146, PTPN3, DDR1, STRA6, CYGB, FGFR2, ARRDC3, TOR3A,
DOK7, APOF, TMCO6, MTUS1, IBTK, CDKL2, TLNRD1, ZNF487, ATP5MG, EHMT2, TRIP4, NSUN5, CLK1, SLC25A42, ZNF652, IK, UBE2K, CTDSP2, GLDN, POLR3A, KIAA0586, ANKDD1B, MRPS31, IKBKG, ENTREP3,
MSH3, ZNF706, PCGF2, UACA, NDUFA6, DDX41, SLC26A2, CCN5, HSP90AA1, SCAMP2, IRAK4, RAB17, DYNLL1, LTA4H, STOX2, FBXO32, SYS1, IRF5, CLCF1, MAGI3, FOXD1, HPS4, RPL22L1, ARHGEF1, ETNPPL,
RAB5A, SPACA6, HNRNPUL1, CDYL, RPRM, SIK3, ANAPC4, TUBA1C, CHMP1A, CENPW, DARS1, DHFR, ZNF764, ABHD14A-ACY1, SLC35C1, COX4I1, PDCD6IP, CCDC138, BRPF1, NICOL1, DYRK2, RNF113A, AGAP1, RFX4, ZNF440,
AP4M1, ZDHHC20, PKIG, ADAMTS17, IGLV3-21, WWP1, OSGIN2, CAST, CLK2, ZC3H12A, GAS2L1, RUVBL1, MAP7D3, GRK2, ZNF843, LRFN4, STC2, C2, GNPDA1, POP7, KATNAL2, CDC42BPG, NET1, SHANK2, CHPF,
INTS6, UQCR11, RAPGEF3, CHTF18, FGFR3, MRPS33, FKBP4, STMN3, IFT25, SPATA17, BRINP2, SPNS1, TMPRSS3, CMC4, ACAP3, RPL4, FARP1, MGAT1, MIGA1, PSMD8, SLK, LRWD1, MTRFR, C4orf46, TMEM127,
TMEM231, LMBR1, DLX1, BANP, EMP1, MRFAP1, BCAR1, ERMARD, CCDC198, SETX, C14orf132, MRPL48, C19orf38, CHRAC1, H2BC4, MIR9-1HG, XIAP, NELFA, TSNAXIP1, ARID1B, KCTD11, NBPF1, SLC31A1, CLTB, CDC42BPB,
METTL25B, CLN5, SPIDR, CYREN, METTL9, SLC25A24, OPLAH, ARPP19, CAV1, ASB3, RNF139, HNRNPA2B1, STPG1, KLHDC10, PUS7L, SF3B3, C11orf68, UQCRC1, RNGTT, RAD51C, BTBD19, PLEKHF2, COMMD2, CCDC78, HSD17B8,
GAS6, EXOSC3, ARB2A, TBC1D5, CFAP410, SGMS2, UPP2, LDB1, B3GALNT1, AIMP2, DGAT2, SEC31B, EPB41L4A, RHBG, GNPNAT1, TM2D3, WFDC3, TMEM266, ERO1A, PRKAB2, CENATAC, PAWR, GRAMD1A, JUN, ECE1,
CR2, MYC, GLRB, IGF1R, RNF180, CPEB2, STUB1, VDAC1, CD46, MEF2D, SMARCE1, ENOSF1, ZKSCAN1, MRPS22, CA2, CPSF4, HDAC5, TANK, LIFR, ALKBH2, SBDS, PPM1M, NCKAP5L, CRELD2, FOLR2,
SEMA3C, ETNK2, DHRS13, ABCC5, SCNN1A, PPP6R1, MYEOV, GTF3A, CEBPG, QSOX2, ANKRD24, RBM25, USP7, MGAT5, ARHGEF3, SLC24A3, GGA1, CAPS2, ZFAND6, SCAF1, TSN, AMN, YBX1, RILP, UBE2E1,
FAABTP, ACVR1, HECTD1, MEAK7, XYLT2, RAB24, PLXNB2, TIGD4, PALB2, PHF20L1, CCDC12, DTNB, PTPRH, FOXN3, SCLY, SMARCA2, SHQ1, TWF1, CFAP43, SHCBP1L, HELZ, SEC14L2, GNAQ, PCLO, SLC39A9,
PAXIP1, SULT6B1, SEMA4B, NDOR1, ZNF148, FBH1, PDSS1, APH1B, KBTBD2, CDH5, RUBCN, PARP16, CRIPT, EMILIN3, SLU7, PPP4R1, C1orf56, ENO3, CAPNS1, SP1, ZCCHC24, P2RY2, VANGL1, EIF2B2, ELP5,
PROM1, SHISA7, ABR, TNK2, KDM4B, H1-0, SLC35D1, ANKS6, MNS1, CFDP1, FBXL16, CDAN1, CHSY1, MLYCD, NUDT6, ZNF823, RPA3, PPIL6, RABEPK, MBD6, ZNF335, TMC6, LENG8, SMS, ATOSA,
UPF1, S100A6, MLXIP, SLC35G1, ANXA11, HSPB8, ITGB1, TARS1, TBC1D4, MAMLD1, MACC1, NFIA, NUDT16L1, RPS6KA5, SYTL1, CALM1, STK38, AZIN1, FAM133B, MRPS11, BBOF1, KIF21B, LAMA3, PANK3, GDPGP1,
GTF2A2, FHL2, MMP24OS, FBXO4, ZNF460, NFIL3, CDC25C, TIPIN, LMAN1, S100A8, FBXL12, ZNF700, NMD3, DDX42, SUMF2, TACO1, LEKR1, NDUFA2, PURA, DUS1L, MRM2, ZNF672, SCAPER, RIMS2, TTC21A,
MARVELD3, TRIM56, OGFOD2, TRAPPC13, NFIC, GPRIN2, PDCD4, OPRL1, BCL7B, ZMYND11, OSTM1, ANKRD23, NCOR2, HNRNPLL, TEAD3, MROH1, HYOU1, ANO10, SNX24, PUM1, WDFY3, C14orf39, SELENBP1, DPP8, TH,
HAUS1, MAN1C1, VCP, GCN1, GRIK2, COMTD1, YARS1, ABHD18, SIMC1, IRAK1, MTHFD1, PRICKLE4, PNRC2, THSD4, CLDN7, MRNIP, SREBF2, MYBBP1A, TRMT61B, PTPRG, SMAP1, NR2C1, EFL1, EXOSC4, RHNO1,
CNPPD1, P2RX4, SLF1, ZBTB20, EML3, ZYX, GSTA4, HIVEP3, TOE1, SNRPC, UQCC5, ACSL3, SLC19A1, TMEM209, NARS2, KIAA1191, GRB7, COBLL1, SSTR2, STAU2, BORCS7, LGI3, MAP3K3, DNAJC1, UHRF1,
CARS2, BAZ2B, AAAS, CUEDC1, DUSP16, FLT4, DUSP8, OSER1, C1orf122, TC2N, TRIM11, MTA2, USP22, PPP2R5C, BICRAL, CREBZF, DCAF12, CHRD, COG1, RTN4, BSDC1, SEMA3E, RALGDS, CLPTM1L, MDH2,
TMEM63A, PRELID1, KCNK10, CFHR3, ECSIT, KLHL27, APOD, NAA10, POGK, NME6, CHAC1, TOMM7, CRLF3, TDG, CHI3L2, NUDCD1, PI4KB, TSACC, EPCAM, PHF12, DERPC, RAB27B, ATAD2, SPAG7, THADA,
ZNF18, TMEM184A, SRPK1, OPA1, ARL6IP6, NAPEPLD, KRT18, METTL2A, PCNP, GNB1L, GARRE1, SLC35D4, SNX5, DBP, PPFIA2, FLT3LG, ISG20, DLL1, RPS28, CRIP1, PROSER2, COA5, PMS2, SERP1, PKNOX1,
PREX1, ZC3H4, ZNF184, RILPL1, SYF2, EPAS1, OVOL1, BDKRB2, TTC6, SMAD2, MMEL1, PRIMPOL, PALLD, SCAI, SLC5A5, EXOSC7, RBKS, KDM2A, NR1D1, GMNN, EBF2, SPOCK2, RHOT2, RGS19, ADAM15,
ETFDH, SIX4, ZFP62, AGO2, DNAJB11, TNFRSF10A, SPRY2, SP5, EIF2A, FAM181A, LAMB1, CALM3, TIMM9, CFL2, HDLBP, NEURL2, ATG101, EMX1, MRS2, COQ8B, ZBTB21, SELENOP, KRTCAP3, TPMT, BHLHA15,
CNOT11, DUSP6, ETHE1, TNIK, MEF2B, TTC7A, ATP8B4, B3GALT6, KCNK2, ECI2, SLC7A6, C6orf62, ZBTB25, TRAK1, VDAC2, HSPA5, ABCA3, SLC4A7, NMUR2, PHAF1, MUC20, MPHOSPH9, MIDN, NBEAL2, PPP1R3D,
RBPMS2, UBR4, SPATA7, POLR1H, CBFB, TSGA10, RASSF3, EXOSC1, CD58, TMEM170B, HES4, RBAK-RBAKDN, TMEM105, C22orf39, PNKP, ZNF318, RNF138, REXO2, SYNJ2BP, DCAF13, NIT2, RPUSD3, CYP4F3, GRN, TBK1,
TCP11L2, PARP10, SLC25A6, KLF11, TEN1, FAAP24, HECTD4, GUSB, ACTL10, LTBP1, LPCAT3, HSD17B6, FBXL7, RELT, MTCP1, OR51G1, SRPK2, MYO19, IBSP, PALM, RASA3, TJAP1, CEP128, PAIP1, ALKBH3,
PLEKHA6, POLG2, ITGAV, ARHGAP19, CDK13, ATP6V1A, EHD2, RTL10, EIF2D, VTCN1, ENTPD5, DGKQ, ULK3, GTF2I, DBNDD1, CLK4, FLYWCH2, DAXX, CDK2AP2, PPP2R5D, ABHD12, MECOM, CDK4, MT2A, PSME2,
ICE1, POLR3C, TAF4, SCAMP5, CXCL11, HARS1, CCDC159, RHOD, AKT1S1, TARBP2, ZNF746, DSTN, TBC1D8, OAZ2, HDAC11, TYW1B, IL2, GNL1, CCDC38, CHKB, CTSV, SLC5A6, KLF7, PER1, MAPK7,
TIGD6, ISCA1, EFCAB10, FDFT1, RBBP5, PCBD2, MRPL11, PPP1R14B, VPS13C, ITPRIPL2, CCDC40, AMH, CPNE7, MTFR1L, GIT1, MICOS10-NBL1, MOAP1, RSAD2, SECISBP2, MRPL41, ZNF277, SRP68, KCMF1, KREMEN1, RAB34,
UBTF, HLCS, SRGAP3, RPS27L, YOD1, VPS11, RNF111, PRKCH, GCNT2, UNC45A, PARD3B, ACTMAP, YLPM1, DUSP10, SULT1A1, TBL1XR1, CYTH1, FASTKD4, GDF9, NTAQ1, MIDEAS, PLA2G4B, FANK1, DAB2IP, PCBP4,
ACTR10, TFAP2A, UGGT1, LCOR, SLC30A4, ELAC2, HOXC13, AMOTL1, SPTBN4, POM121, CHDH, PACS2, GKAP1, TFRC, TLE6, TUBGCP4, ADIRF, CUX1, SH3TC2, IDNK, KCTD18, LGALSL, MELTF, CEACAM3, ZNF354A,
METAP1D, MAPK9, TEX14, ARAP1, TTYH1, DYNLT2, TIMM13, ROGDI, HDAC7, BSG, VPS45, FLVCR2, RNF103, DNAAF4, RELN, TBX6, ACOX1, CIC, FOXP2, CCDC97, HEXA, CERS4, PDIA4, VRK3, RAB3A,
CEP131, SULT2B1, NRIP1, ATG10, ACAD8, SNRNP200, SACK1H, MARK2, S100A9, MDM2, ABL1, RRAS, ZDHHC23, ZNF165, BAMBI, WASHC5, ATG12, KCTD7, VKORC1, SMARCA4, SFTPC, PDHB, KLF4, TMED4, C1QTNF6,
TRMU, ARHGEF16, NCF2, RASSF4, TGFA, DNMT3A, CYP26A1, PEAK1, FAM110A, CHKA, MBD3, TSEN15, ALG5, LNX2, AEN, ATP2A3, SUSD3, SAT1, BOP1, ACSF3, PWWP2B, ACP1, NDUFV3, CLIC5, ESR1,
TRIM23, TP53, CFAP73, ABHD11, ADGRD2, COPZ2, SYTL2, ZNF354B, NPC1, PLK2, SNX33, TBX3, CSTF1, SOCS3, KPNA5, DNAJB1, TBC1D8B, SURF6, SCAP, CA12, NHSL3, G3BP2, CELSR1, LRCH4, BAG6,
RNASEH2A, RASA1, HOOK2, MATR3, LSM14B, EDC4, TPD52, GALNT12, SLC25A36, CRKL, PPP1R3B, UFSP2, SNX10, C15orf62, UPF3A, PPM1E, ANKRD2, SLAIN2, DDHD1, CDK9, MYO1B, TCF25, WDR83, FBXO33, MTDH,
WDR62, FAM110C, ZDHHC7, TMA16, CHCHD3, CDH26, SLC35E3, SMIM20, C19orf12, NOP56, PLOD3, PLD3, SHARPIN, FGD3, CPNE3, WDR59, HPGD, AFF1, EEFSEC, PLCH2, DBI, SZT2, SLC25A45, PPM1A, PPM1D,
DGCR8, STRN4, CFAP45, RSBN1L, YTHDF1, ADD1, PPM1H, ZBED5, USF2, BTBD1, ZBTB37, COMMD3, SSH1, GALNT9, CTNNBL1, MT-ATP6, PEX16, RELCH, FUOM, IER5L, DHX36, SRSF5, LYRM7, PDCD6, SMARCA5,
NHEJ1, FER1L5, CCNG1, PSMA3, SPG21, SLC7A5, GPR108, BIRC6, TMEM168, GGN, BRI3, SOS2, MADCAM1, SLC44A2, PLA2G4C, EYA2, PCYOX1, MUTYH, TCIRG1, BCAP29, PCLAF, NRXN2, ANKFN1, MRPL12, UBE2V1,
ZNF765, FRMD8, PRSS23, SAE1, DNAI1, GPX2, TMEM186, MINDY1, ATG4B, NPAT, NAA50, DALRD3, CDS1, BET1L, TRRAP, TMC1, AKAP7, S100A11, ZSCAN25, TSHB, KMT2E, CAPRIN1, SFXN4, KLF10, SPSB3,
NAPRT, AGL, TMOD3, SOAT1, SRCAP, GADD45G, KLF3, ADK, MAP1LC3B2, NUDT3, HMCES, AKAP9, NOP2, SMPD1, TATDN1, AP3S2, ALDH1A2, GALNT2, SLC43A2, METRN, RIDA, VPS35L, RAB30, UFSP1, NFKBIZ,
DMAC2L, ACBD4, SSH3, POC1A, RDH12, CC2D2B, DDX27, ITGA3, MYBL1, ADGRA1, PAICS, BTBD10, TTC32, ZNF320, ZNF239, CHMP7, FAAP20, CENPC, CD276, PRELID3B, RHOC, ZNF740, ZC3H18, MATCAP2, SNX8,
ZBTB1, WDR74, CDHR2, DRC4, GSE1, ALDH3A2, PRKCI, GPN3, HLA-DMA, FLOT1, LDAF1, CRIP2, PTTG1, CNOT12, TUBGCP6, ADAMTSL5, CORO7, C3orf38, GOT1, AGR2, PAK4, ERH, CACNA1H, FKBP9, CTNND2,
EPS8L2, AFG1L, CKB, ATP8B1, GFPT2, SQLE, URGCP, PANK1, SGSH, TBC1D12, VPS8, NCAPG2, BLTP1, NELL2, USP12, AGPAT2, PCYT1A, ACD, COMMD7, ARL8A, GDAP1, ZNF709, LRRC1, EGLN1, SFXN2,
AMER1, OBSL1, NDRG1, EVL, MIS12, IMMT, POGZ, SRRD, STK10, CHD3, TUSC2, CCDC112, PCIF1, IMPACT, FBXO22, HOXA5, CYP1A1, PER3, VRTN, PBX3, HRH3, TRAF4, B9D1, CYTH3, ATG4C,
RGS12, SETD4, SPOP, CDPF1, MRTFB, MAML3, EPC2, PDE2A, CARHSP1, TP53BP2, RNF145, AQP3, TNRC6A, BAG2, TRAPPC3, RPS6KB1, SGMS1, IKZF4, EHD1, UTP23, CENPQ, SPRR4, ISG20L2, SMAGP, SEMA3B,
SLC20A1, TRADD, RACK1, EXOC3L2, NDUFS6, MOCS1, WDR37, NRBP2, ADIG, TMEM183A, ELOVL7, CCSER2, ARHGEF10L, PIF1, ZFTRAF1, CAPZA2, RBM15, PNPLA4, BPHL, CDC42EP1, RUNX1T1, TXNL1, TAT, LEMD1, DMTF1,
FBXO34, ALG1, MBOAT1, ABCA5, BICDL1, MAK, TRIM27, FBXL5, TMEM40, UQCR10, ZNF804A, OXR1, INPPL1, FLT1, MBLAC1, PPM1L, TMEM198, PLEC, MCF2L2, LYSMD2, SPINK7, GTF2A1, DNAJC27, WRNIP1, ZNF749,
GOLGA2, P4HA2, PTPRT, BAK1, SAMTOR, SIX2, UQCRB, STAC, DLG1, PLA2G15, PLAUR, UGDH, MMAB, BHLHE40, TTC23L, UQCC6, CMTR1, REXO4, SLC5A2, MPHOSPH8, BLVRB, NRG4, MCRIP2, CNNM3, PARK7,
ETF1, HADHB, ADCY7, DPH5, XPOT, MAP4K1, MANEA, EFNA3, ZNF77, KANK2, HMGN1, RAB3IL1, TGFB2, RANBP10, SBNO2, DLAT, ALG8, CFAP206, CENPN, MOB1B, ESR2, CSNK1D, NAAA, AHSA2P, SHOC2,
EWSR1, RAI1, PRIM1, POLR1C, NSUN2, PMEL, ZNF205, NANS, ZHX2, NDUFB10, PRR5-ARHGAP8, NSMCE1, MAPT, ECI1, PTPRCAP, MAP3K1, ARID1A, GET4, CHCHD1, WDHD1, SCARA5, FUT8, LACC1, ZNF281, PRKRIP1,
C16orf95, USP38, AGBL5, AP1G1, SLCO3A1, NUDT17, MYO15B, DNPEP, SLC7A6OS, RHBDD1, CASD1, URGCP-MRPS24, ING1, FANCC, PCOLCE2, SYBU, PARP9, ZNF436, CDC42EP2, GATD3B, BCL2, LLGL2, ABCB8, EXOC8, TTLL5,
PAFAH1B1, EEA1, DNAJC25-GNG10, AOX1, DICER1, DENND4A, ZNF581, NCALD, IP6K1, GOLPH3, TRIM47, HYAL2, SLC41A3, P2RY6, TTLL9, NUDT1, LMCD1, AP4E1, PLEKHA3, ARHGAP12, TCF7, IER2, CDK2AP1, MRPS21, SMARCD2,
MCC, REPIN1, UBXN1, ARHGEF12, SLC8A3, TJP2, ITGA1, CCDC6, GTF2IRD1, TBC1D10A, KIAA1328, MFSD11, FMN1, ZNF250, LARP4B, PDLIM2, DNMT1, RCAN1, APPL1, IL18R1, JPH1, EDN3, HERC6, SERINC2, SET,
SRRT, RPL7L1, BMP4, TRIM2, PKN1, PTP4A3, PKD1, LMX1B, TRPM7, BEND6, DNAJB6, CHD2, USP1, GSAP, ACTL6B, RBM47, VPS52, SLC37A1, OSBPL6, LMAN2, UNC119, NFIX, CXXC5, DLC1, ZNF181,
TMEM203, FSCN2, HYAL3, SLC14A1, NUAK2, ALDH3B1, MEIG1, TZMP1, ABHD14B, IGFBP6, ZNRF1, TNS2, KDELR3, PRDM2, ALPP, UVSSA, FIBCD1, MTUS2, SDAD1, VEZF1, TFF1, ZC3H6, HMGXB3, PMS1, ACKR2,
RAB1A, HM13, TRGJP, QTGAL, RBBP8NL, NOXO1, AMER3, HEXB, TFF2, CEPT1, ITFG2, DHCR7, CADPS, TRIB1, SPRYD4, HSPA14, LYSMD3, TMED9, ANKS1A, ST20, SGK3, B4GALNT2, CASP3, ATE1, CPA4,
MED15, XBP1, IMP3, HMGCR, TMPRSS7, CCT3, SLC16A9, PHF5A, CNIH2, SPNS2, CLN3, MANEAL, UCHL5, KRT19, ACSS3, SLC39A1, C10orf143, ZFAND1, SOCS2, LYST, ARHGAP26, PPDPF, WDR91, CHD9, TBC1D2B,
ATIC, RASL11A, POLA2, NACC2, ANKLE2, CCNY, CCNYL1, DENND4B, NEURL4, DTWD2, STARD10, GNAS, BCKDK, VSIG10, SYT8, U2SURP, METTL13, MAPK12, GIN1, C2orf42, LINS1, LDHD, BMPR1A, KMT2A, GCC2,
IPPK, PSMD5, EIF2AK3, PCDH12, C15orf61, RMDN1, ADAR, PLXNB1, CLDN3, ELF4, MAPK3, SLC7A13, MAP7D1, PCSK4, RNF2, CALR3, IQSEC1, EIF5A, ZNF775, PHLPP1, DTL, CLN8, MSH5, FUZ, PCK1,
F12, NAP1L1, ADAT2, MGME1, FOXA1, TMEM210, MALSU1, CCNK, SESTD1, RPS6KA2, KAT14, ACP2, PUF60, TRBV12-4, HINT1, DNASE1L1, TMEM9, WWC1, OSCAR, ZFAND4, DMRT2, TFAP2B, ATG5, MIB1, ARFGAP2,
SEC61B, OVOL2, ACAA1, WDR55, JUP, ZNF614, NT5DC2, SFTPD, LRRN1, MBLAC2, GPBP1, LSS, KCNAB2, SLCO2B1, TBC1D17, STK17A, ZDHHC17, PTCD2, NCOA3, ZG16B, WDR48, ZSCAN31, TRUB2, SKA1, ALDOA,
MGST2, FGD4, RNF130, DCAF7, SMIM35, STOML1, TNFRSF11A, NPR3, PEDS1-UBE2V1, TMEM87B, TRAM1, UMAD1, KAZALD1, SGPP1, IVL, KLHDC2, DPP7, AAGAB, KANSL3, MTA1, SFTPB, TMEM132B, DIMT1, MAPK8, USP37,
BLTP2, PLPP1, CUL4A, FBXW7, APTX, TYW5, C18orf32, RBM27, RAPGEFL1, KLHL22, PTHLH, KDM1A, TLN2, GLT8D2, NUP210, UBAP1, RAB26, HINT2, FAM171A1, PIDD1, HK2, TJP3, ANGEL2, RNF115, HELQ,
PTRH2, CZIB, SLC27A2, DOP1B, BRINP1, VHL, HMGA2, LRRC75B, PPL, FSD2, CHP1, INSM2, PFKM, ELMO3, PI4KA, CNTNAP2, NTNG1, NEMP2, TAF11, HNRNPA1, VPS26C, TBKBP1, VCL, ZFP1, TSFM,
INCA1, ZNF76, OBSCN-AS1, SNRK, ZER1, BCCIP, ARMH1, CYP19A1, DCAF15, RUSC1, ZNF593, CEP41, OLFM1, GRHL1, SPR, KLF5, ADAMTS7, RPLP2, CKS2, PRPF40A, COQ7, CYP26B1, DUSP15, NUTF2, ZCCHC8,
ACBD7, SYT12, CDKN2D, NIBAN2, TP53I11, ISG15, VASH1, GCA, SWT1, RPL36AL, IPO5, ANGEL1, SMAD6, CLTA, MRPL46, SOWAHC, BATF, DNAH17, MCTP2, ALS2, PKD2L2, STX16-NPEPL1, DGKE, ZMIZ1, DOCK4,
LSM5, SYNJ2BP-COX16, GLS2, ASAH2B, H4C1, TES, ATP6V0B, FKBP2, ARFIP1, DELE1, PPP1R12A, AMZ1, ACTR3C, SLC38A6, SCO2, OAZ1, CEACAM7, MIPOL1, POLR1B, DRD1, CFAP418, RHBDF1, GALNT10, GPCPD1, YY1,
METTL21A, SNRPF, ECH1, KIF15, DHX32, SYS1-DBNDD2, ELP2, RELA, ARHGAP32, APBB2, NCEH1, TUBGCP3, HSPH1, RC3H1, LRTOMT, FOXP4, CAPZB, ITPR3, PTMA, TOMM5, CIMIP2C, N4BP3, RGL3, TOP1MT, PLSCR3,
CLPX, ZFYVE28, SMIM30, FTH1, SNX27, HIVEP1, ZNF785, SLC26A8, NCLN, ATP6V0A4, USP49, PPP5D1P, TESK1, RABGAP1L, MYRIP, GPATCH8, SYDE1, LRRC3, TBC1D9, SPECC1L, MGAT2, GSR, SLC4A1, CORO1B, MEST,
SYNJ2, TNFRSF18, GGNBP2, RNF224, TMEM273, WDR49, WRAP53, IDH3A, PDGFC, TUBD1, MTM1, PPP6R3, PTGER4, TOMM40, AARS2, FAM13A, STAT2, ISY1, IGSF9, KIFC2, POLE, PIERCE1, SLC39A6, MFN1, DAGLB,
SLC11A2, LRRC28, ZNF600, THNSL2, IQCE, HAGHL, DTWD1, HMGB1, NUB1, ZBED8L, AGFG2, SFSWAP, PRPF40B, TDRD1, MID1IP1, CDH17, KLRG1, SWI5, MKRN2, NBPF11, LIMS1, XPNPEP1, GCLC, DRAP1, AOPEP,
ACBD5, ACTG1, SCML1, UAP1, GATAD2A, PIK3R1, ALKBH7, SMAD1, ATP2A2, MISP3, GORASP1, FMR1, NDEL1, SCAMP1, ANAPC2, DDX6, CHD4, PTPDC1, SEL1L2, CNGA1, NDUFS2, ATF3, SGO1, ZNF28, FAM234A,
UBALD2, UROS, GPR157, ANKRD10, ATP6V0E1, CYP4F11, FLNA, IRF1, ESYT1, RASAL1, TIA1, SHH, CNNM4, AP4B1, RGS10, SERTAD2, CTDSPL2, MAIP1, STN1, KLK6, SETD2, SRSF2, UNC50, FBL, SLC25A15,
CPM, VPS28, PLEKHF1, CANT1, EVPL, BRWD1, GBP2, SLC39A13, ATP10D, AMPD2, MTRF1L, SPATA24, PLA2R1, CFAP74, MAFK, COA1, SCAND1, EXOC5, CLUH, HAGH, PIWIL4, AMIGO1, HEMK2, RPLP1, RADIL
